Organism: Homo sapiens
Source: Harmonizome dataset NURSA Protein Complexes
Set type: protein complex
Association: protein-protein complex associations by identification of protein in complex recovered using IP-MS
Measurement: protein complex by immuno-precipitation followed by mass spectrometry

Genes (10):
- NUCLEOLIN (nucleolin multifunctional protein)
- CEP170 (centrosomal protein 170)
- DSP (desmoplakin)
- TUBB (tubulin beta class I)
- CLTC (clathrin heavy chain)
- HSPA8 (heat shock protein family A (Hsp70) member 8)
- HSPA6 (heat shock protein family A (Hsp70) member 6)
- WDR62 (WD repeat domain 62)
- TUBB2A (tubulin beta 2A class IIa)
- GTF3C1 (general transcription factor IIIC subunit 1)

Set: BL6046 (WDR62)
